positive regulation of defense response to virus by host (GO:0002230)
Drosophila melanogaster, FlyEnrichr library GO Biological Process 2018

Set type: genes annotated to a Gene Ontology biological process

Genes (13):
Cdk9, key, Fadd, Rel, imd, Dcr-2, Dredd, Tab2, IKKbeta, Nup98-96, Mt2, Sting, Stat92E
